Organism: Candida parapsilosis CDC317
Source: Gene Ontology annotations
Aspect: molecular function
Evidence codes: IEA electronic annotation

Genes annotated directly (1):
- CPAR2_807420 (uncharacterized protein): enables, IEA

GO term: G-quadruplex DNA binding
Binding to G-quadruplex DNA structures, in which groups of four guanines adopt a flat, cyclic Hoogsteen hydrogen-bonding arrangement known as a guanine tetrad. The stacking of guanine tetrads results in G-quadruplex DNA structures. G-quadruplex DNA can form under physiological conditions from some G-rich sequences, such as those found in telomeres, immunoglobulin switch regions, gene promoters, fragile X repeats, and the dimerization domain in the human immunodeficiency virus (HIV) genome.
Identifier: GO:0051880
Synonyms: G quadruplex DNA binding; G quartet DNA binding; G-DNA binding; G-quartet DNA binding; quadruplex DNA binding; tetraplex DNA binding
Parent terms: is a DNA binding
